Organism: Xenopus laevis
Source: Gene Ontology annotations
Aspect: molecular function
Evidence codes: IEA electronic annotation

Genes annotated directly (3):
- slc22a4.L (solute carrier family 22 (organic cation/zwitterion transporter), member 4 L homeolog): enables, IEA
- slc22a4.S (solute carrier family 22 (organic cation/zwitterion transporter), member 4 S homeolog): enables, IEA
- slc22a5.L (solute carrier family 22 member 5 L homeolog): enables, IEA

Further genes annotated to more specific terms (1):
slc25a19.L

GO term: quaternary ammonium group transmembrane transporter activity
Enables the transfer of quaternary ammonium groups from one side of a membrane to the other. Quaternary ammonium groups are any compound that can be regarded as derived from ammonium hydroxide or an ammonium salt by replacement of all four hydrogen atoms of the NH4+ ion by organic groups.
Identifier: GO:0015651
Synonyms: quaternary amine transmembrane transporter activity; quaternary ammonium compound transporter activity
Parent terms: is a transmembrane transporter activity
Child terms with annotated genes: thiamine pyrophosphate transmembrane transporter activity (1)
